Organism: Mus musculus
Source: Alliance of Genome Resources curated wild-type expression
Aspect: anatomical structure

Genes expressed here (6):
- Tnfsf11 (tumor necrosis factor (ligand) superfamily, member 11): (TS28, RT-PCR) PMID:17878071
- Alpl (alkaline phosphatase, liver/bone/kidney): (TS26, immunohistochemistry) PMID:23694930
- Postn (periostin, osteoblast specific factor): (TS28, immunohistochemistry) PMID:15386274
- Piezo1 (piezo-type mechanosensitive ion channel component 1): (TS28, immunohistochemistry) PMID:38619396
- Phospho1 (phosphatase, orphan 1): (TS26, immunohistochemistry) PMID:23694930
- Piezo2 (piezo-type mechanosensitive ion channel component 2): (TS28, immunohistochemistry) PMID:38619396

Structure: mandible alveolar process
Identifier: EMAPA:36949
Parent terms: is a alveolar process; part of mandible
